GO term: metal cation:proton antiporter activity
Species: Rattus norvegicus
Database: Gene Ontology annotations
Description: Enables the transfer of a solute or solutes from one side of a membrane to the other according to the reaction: metal ion(in) + H+(out) = metal ion(out) + H+(in).
Identifier: GO:0051139
Synonyms: metal ion:hydrogen antiporter activity; metal ion:proton antiporter activity
Parent terms: is a proton transmembrane transporter activity; is a metal cation:monoatomic cation antiporter activity
Child terms with annotated genes: lithium:proton antiporter activity (1); calcium:proton antiporter activity (2); sodium:proton antiporter activity (16); potassium:proton antiporter activity (16); zinc:proton antiporter activity (8)
Aspect: molecular function
Evidence codes: IBA biological aspect of ancestor; ISO sequence orthology; ISS sequence or structural similarity

Genes annotated directly (1):
- Slc11a1 (solute carrier family 11 member 1): enables, ISS; IBA; ISO

Further genes annotated to more specific terms (28):
- Chp1 (calcineurin-like EF-hand protein 1)
- Chp2 (calcineurin-like EF hand protein 2)
- Ghitm (growth hormone inducible transmembrane protein)
- Letm1 (leucine zipper and EF-hand containing transmembrane protein 1)
- Slc17a6 (solute carrier family 17 member 6)
- Slc17a7 (solute carrier family 17 member 7)
- Slc30a1 (solute carrier family 30 member 1)
- Slc30a2 (solute carrier family 30 member 2)
- Slc30a3 (solute carrier family 30 member 3)
- Slc30a4 (solute carrier family 30 member 4)
- Slc30a5 (solute carrier family 30 member 5)
- Slc30a8 (solute carrier family 30 member 8)
- Slc30a9 (solute carrier family 30 member 9)
- Slc38a3 (solute carrier family 38, member 3)
- Slc38a5 (solute carrier family 38, member 5)
- Slc9a1 (solute carrier family 9 member A1)
- Slc9a2 (solute carrier family 9 member A2)
- Slc9a3 (solute carrier family 9 member A3)
- Slc9a4 (solute carrier family 9 member A4)
- Slc9a5 (solute carrier family 9 member A5)
- Slc9a6 (solute carrier family 9 member A6)
- Slc9a7 (solute carrier family 9 member A7)
- Slc9a8 (solute carrier family 9 member A8)
- Slc9a9 (solute carrier family 9 member A9)
- Slc9b2 (solute carrier family 9 member B2)
- Slc9c1 (solute carrier family 9 member C1)
- Slc9c2 (solute carrier family 9, member C2 (putative))
- Slc9d1 (solute carrier family 9 member D1)
